negative regulation of phospholipase C/protein kinase C signal transduction
Sus scrofa, Gene Ontology annotations

Any process that stops, prevents or reduces the frequency, rate or extent of phospholipase C/protein kinase C signal transduction.

Identifier: GO:0160195
Synonyms: negative regulation of PLC/PKC signal transduction
Parent terms: is a negative regulation of intracellular signal transduction
Regulates: negatively regulates phospholipase C/protein kinase C signal transduction
Aspect: biological process
Evidence codes: IEA electronic annotation

Genes annotated directly (3):
- DGKD (diacylglycerol kinase delta): involved in, IEA
- DGKG (diacylglycerol kinase gamma): involved in, IEA
- EDN1 (endothelin 1): involved in, IEA
